# PMC3369817 F8

Organism: Homo sapiens
Source: Enrichr library PFOCR Pathways 2023
Set type: genes read from a pathway figure of a published paper
Resource: https://pfocr.wikipathways.org/

Genes (10):
- CIT (citron rho-interacting serine/threonine kinase)
- CS (citrate synthase)
- GAPDH (glyceraldehyde-3-phosphate dehydrogenase)
- GAPDH-PS15
- GPI (glucose-6-phosphate isomerase)
- MAL (mal, T cell differentiation protein (MAL blood group))
- PHB1 (prohibitin 1)
- PIGQ (phosphatidylinositol glycan anchor biosynthesis class Q)
- RPE (ribulose-5-phosphate-3-epimerase)
- TKT (transketolase)

Study: PMC3369817
